negative regulation of DNA methylation-dependent heterochromatin formation
Macaca mulatta, Gene Ontology annotations

Any process that decreases the rate, frequency, or extent of DNA methylation-dependent heterochromatin formation.

Identifier: GO:0090310
Synonyms: negative regulation of DNA methylation-dependent heterochromatin assembly
Parent terms: is a negative regulation of heterochromatin formation
Regulates: negatively regulates DNA methylation-dependent constitutive heterochromatin formation
Aspect: biological process
Evidence codes: IEA electronic annotation

Genes annotated directly (2):
- DNMT3L (DNA methyltransferase 3 like): involved in, IEA
- KMT2A (lysine methyltransferase 2A): involved in, IEA
